Gene list: Juvenile-onset dystonia
Species: Homo sapiens
Database: Enrichr library Rare Diseases AutoRIF ARCHS4 Predictions
Set type: genes associated with a disease
Resource: https://amp.pharm.mssm.edu/geneshot/

Genes (200):
ARG1 AFM ABCG5 PON1 SSH2 APOF ABCC6 GNMT SAA4 HPN A1BG KNG1 SERPINA10 SMCHD1 UGT1A4 RESF1 ACSM2B C3P1 CFHR3 F10 FGG HSD17B13 PGLYRP2 SERPINA4 ITIH1
GCGR PON3 INHBC APOC4-APOC2 CR1 LYST HPX C9 ADH1A RDH16 UGT2B7 HPR CPN2 ITIH3 PLG BHMT2 CFHR4 ACSM5 CPPED1 CYP8B1 AMDHD1 C8B TDO2 F2 C4BPA
GLYCTK HRG TMEM176B FMO5 RIPOR2 ASGR2 MAT1A HAO2 ORM2 ORM1 SLC22A7 HGFAC UPB1 F7 PRODH2 SLC17A2 DAO CYP4A22 TAT AGT APOC2 GJB1 TM4SF4 ADH4 C6
FGB CFHR2 RBP4 PLGLB2 AKR1C4 SARDH GBP7 GCA C2 A1CF CYP2C8 PTPRC GC TMPRSS6 FGA SORL1 CYP4F3 FGL1 MXD1 CPE IGFALS SDS BHMT ABCG8 SLC25A47
ACSM2A SCG5 APCS OTC TMEM154 UGT1A1 APOH APOC1 CFHR1 APOC3 SLC22A1 GYS2 C5 MLXIPL ACOT12 ADH6 AC236040.1 EHHADH TFR2 ASGR1 ERO1B CYP2E1 DPYS MBL2 ABCB4
SLC25A18 BAAT PAH ACADSB F9 SLC10A1 RGN CHGB AGXT F12 HAL VNN2 SLC38A4 EPHX2 ACOX2 PROC ITIH4 CFHR5 TTR F5 SCGN GLYATL1 GLYAT CYP4A11 FTCD
C8A ALB TF HP CYP2C9 MST1 MEGF9 VTN SEC16B SERPIND1 RNASE4 RP4-608O15.3 HPD PCSK2 HMGCS2 SLC2A2 UGT2B4 APOA2 SERPINF2 ANGPTL3 SERPINA11 G6PC1 UGT2B10 RP5-966M1.6 APOA5
APOC4 SLCO1B1 CPB2 RBP5 SERPINA1 F13B FMO3 HAO1 F11 SERPINC1 HGD HSD17B6 CYP2D6 FPR2 PIPOX AMBP AGXT2 TNFRSF10C GLT1D1 MTND4P20 MASP2 LRG1 UROC1 SLC38A3 MNDA
